# Periodic fever-infantile enterocolitis-autoinflammatory syndrome

Organism: Homo sapiens
Source: Orphanet rare diseases and associated genes

A rare genetic systemic or rheumatologic disease characterized by neonatal or infantile onset of enterocolitis (which resolves with age), periodic fever, and episodes of severe systemic inflammation, which may be precipitated by infections, stress, or fatigue. Signs and symptoms include splenomegaly, urticaria-like rashes, arthralgia, and myalgia. Associated laboratory findings are elevated inflammatory markers (such as ferritin, C-reactive protein), pancytopenia, and elevated transaminases. If left untreated, flares can progress to coagulopathy, organ failure, and death.

Associated genes (1):
- NLRC4 (NLR family CARD domain containing 4): disease-causing germline mutation(s) (gain of function), PMID:25217960 PMID:25217959

Identifier: ORPHA:436166
Parent terms: is a Rare systemic or rheumatologic disease with inflammatory bowel disease; is a Genetic autoinflammatory syndrome with skin involvement; is a Hereditary periodic fever syndrome; is a Autoinflammatory syndrome with skin involvement
